Gene set: Mitf
Species: Drosophila melanogaster
Database: FlyEnrichr library GO Biological Process 2018
Set type: genes annotated to a Gene Ontology biological process

Genes (56):
- Afti (Aftiphilin)
- alph (alphabet)
- Arf6 (ADP ribosylation factor 6)
- boi (brother of ihog)
- caup (caupolican)
- caz (cabeza)
- cno (canoe)
- crb (crumbs)
- Cyfip (Cytoplasmic FMR1 interacting protein)
- dac (dachshund)
- dan (distal antenna)
- dome (domeless)
- dpp (decapentaplegic)
- Dref (DNA replication-related element factor)
- dsh (dishevelled)
- E(spl)m5-HLH (Enhancer of split m5, helix-loop-helix)
- E(spl)mdelta-HLH (Enhancer of split mdelta, helix-loop-helix)
- fl(2)d (female lethal d)
- foxo (forkhead box, sub-group O)
- hyd (hyperplastic discs)
- hyx (hyrax)
- Kr (Kruppel)
- Krn (Keren)
- l(2)gd1 (lethal (2) giant discs 1)
- Lam (Lamin)
- Lim1 (LIM homeobox 1)
- LIMK1 (LIM domain kinase 1)
- lz (lozenge)
- M6 (M6)
- mam (mastermind)
- mbt (mushroom bodies tiny)
- Mer (Merlin)
- msk (moleskin)
- nej (nejire)
- Nhe2 (Na[+]/H[+] hydrogen exchanger 2)
- nito (spenito)
- oc (ocelliless)
- Opa1 (Optic atrophy 1)
- Optix (optix)
- pie (pineapple eye)
- Pink1 (PTEN-induced putative kinase 1)
- Prim2 (DNA primase subunit 2)
- pyd (polychaetoid)
- Rab11 (Rab11)
- Ras85D (Ras oncogene at 85D)
- RhoGAP5A (Rho GTPase activating protein at 5A)
- shtd (shattered)
- sna (snail)
- sns (sticks and stones)
- Sobp (Sine oculis-binding protein)
- spen (split ends)
- toy (twin of eyeless)
- trr (trithorax-related)
- tsh (teashirt)
- tsr (twinstar)
- ush (u-shaped)
